Organism: Canis lupus familiaris
Source: Gene Ontology annotations
Aspect: molecular function
Evidence codes: IEA electronic annotation

Genes annotated directly (1):
- AADAT (aminoadipate aminotransferase): enables, IEA

GO term: L-methionine:glyoxylate transaminase activity
Catalysis of the reaction: glyoxylate + L-methionine = 4-methylsulfanyl-2-oxobutanoate + glycine.
Identifier: GO:0050094
Synonyms: methionine-glyoxylate transaminase activity
Parent terms: is a L-methionine:oxo-acid transaminase activity
